Finger joint contracture
Homo sapiens, Human Phenotype Ontology gene annotations

Lack of full passive range of motion (restrictions in flexion, extension, or other movements) of a finger joint resulting from structural changes of non-bony tissues, such as muscles, tendons, ligaments, joint capsules and/or skin.

Identifier: HP:0034681
Parent terms: is a Abnormal finger morphology; is a Joint contracture of the hand
Child terms with annotated genes: Flexion contracture of finger (255)

Genes with this phenotype in their diseases (8):
- BORCS8 (BLOC-1 related complex subunit 8): neurodegeneration, infantile-onset, with optic atrophy and brain abnormalities (OMIM:620987, 2/5)
- CILK1 (ciliogenesis associated kinase 1): Cranioectodermal dysplasia 6 (OMIM:621337, 1/5)
- UBAP2L (ubiquitin associated protein 2 like): neurodevelopmental disorder with impaired language, behavioral abnormalities, and dysmorphic facies (OMIM:620494, 2/2)
- CTDP1 (CTD phosphatase 1): Congenital cataracts-facial dysmorphism-neuropathy syndrome (ORPHA:48431, very frequent)
- LMNA (lamin A/C): Emery-Dreifuss muscular dystrophy 2, autosomal dominant (OMIM:181350, 2/41); dilated cardiomyopathy-hypergonadotropic hypogonadism syndrome (OMIM:212112, 1/1)
- COL6A1 (collagen type VI alpha 1 chain): Bethlem myopathy 1A (OMIM:158810, 2/3)
- DST (dystonin): lethal congenital contracture syndrome 12 (OMIM:621511, 3/3)
- GNPTG (N-acetylglucosamine-1-phosphate transferase subunit gamma): GNPTG-mucolipidosis (OMIM:252605, 3/3)

Further genes annotated to more specific terms (252):
ORC4, ERCC1, TGFBR1, DLL3, KMT2A, LAGE3, PAX3, KRT9, KCNAB2, ECE1, MYH3, FGFR3, KRT16, ERCC6, SCN4A, MEGF10, SMC1A, CUL4B, WNT5A, GTPBP2, LAMB3, COL6A2, WDR73, TBR1, FAT4,
ERCC2, GMNN, TRPS1, MEG3, BCL11A, KDM5C, L1CAM, ERCC5, TDO2, KAT6B, LMX1B, NAA10, PIEZO2, IPO8, DOK7, ZMPSTE24, AUTS2, ITGA7, HACD1, CSGALNACT1, SMOC1, UBE4B, MAPK1, TLK2, GABRD,
KMT2B, SVIL, SIN3A, COG5, EMG1, MYBPC1, HES7, SKI, TGFBR2, MED25, PYROXD1, MYL11, RAPSN, GPC3, FBXO11, ZNF407, COL11A1, REL, DVL1, BCOR, IGHMBP2, NOG, ADAMTS3, SPEN, SLC29A3,
NUP107, ARID1B, NUP88, FGFR1, SOX9, TP53RK, GPKOW, FBXW11, SHH, FBN1, UPF3B, TNNT3, SMARCAD1, MKS1, JARID2, TMEM70, TOR1AIP1, TMEM218, KRT1, CTCF, COL1A1, XYLT1, FERMT1, CLCF1, LIFR,
SELENON, OSGEP, GNPNAT1, YRDC, CDT1, FLVCR1, MAP3K20, PIGL, MEGF8, ADAT3, GON7, PEX1, EFNB1, CHST3, DLK1, ZNF469, MYL2, MYOD1, KDM5B, GLDN, COL11A2, ROR2, BCR, MUSK, TWIST2,
GPC4, PDGFRB, RTL1, PEX6, SYNE1, H4C9, ORC6, POLR3A, RAB3GAP1, TNNI2, TGFB2, RIPPLY2, ARPC4, SCARF2, CDC45, PRKCZ, ACTG2, PRDM5, CRKL, NLRP3, NOD2, SLC26A2, FBXO22, MAP3K7, TBX2,
PSMB8, RAB23, XPO1, MAFB, LMBR1, TUBA1A, TPRKB, COL17A1, RPL10, HOXD13, ASXL3, RPL17, ADAMTS15, MMP2, CASZ1, FKTN, WDR4, FBN2, FLNA, MMP23B, CHRNG, HSPG2, ANO5, TRPV4, PRG4,
SLC18A3, LFNG, MED12, FGD1, DYRK1A, SH3PXD2B, COL12A1, ACTA1, DDR2, CCBE1, CTSC, TBC1D2B, SLC35A2, ALX1, ERI1, FZD2, SUZ12, CDC6, TCTN3, FEM1B, EZH2, KIF21A, TBX6, COL2A1, RERE,
NXN, SMG9, APC2, UBA1, TGDS, ALX3, KCNK9, IDUA, GDF5, TPM3, ZDHHC9, ANTXR2, OCRL, TBX3, PRDM16, NSD1, SLC39A13, PDPN, KRT14, TUBB3, ORC1, CANT1, FBXO28, POLR3GL, SMAD3,
NEFL, CAPN3, HINT1, NUP133, NEDD4L, LUZP1, NR4A2, CRLF1, CCDC22, SMAD2, MORC2, RTTN, PLOD3, TGFB3, WSB2, CCN6, ADAMTSL2, SLC35A3, TPM2, GJA1, MAGEL2, NALCN, MESP2, MBTPS2, DHODH,
DVL3, COL6A3
